microRNA set: TPBG
Species: Homo sapiens
Database: miEAA, miRTarBase mature

microRNAs (16):
hsa-let-7b-5p hsa-miR-1304-5p hsa-miR-141-5p hsa-miR-155-5p hsa-miR-16-5p hsa-miR-1827 hsa-miR-208a-5p hsa-miR-208b-5p hsa-miR-30a-5p hsa-miR-3140-3p hsa-miR-33a-3p hsa-miR-505-3p hsa-miR-516a-5p hsa-miR-653-5p hsa-miR-6765-5p hsa-miR-6830-5p
